GO term: mRNA modification
Species: Mus musculus
Database: Gene Ontology annotations
Description: The covalent alteration of one or more nucleotides within an mRNA molecule to produce an mRNA molecule with a sequence that differs from that coded genetically.
Identifier: GO:0016556
Parent terms: is a RNA modification; is a mRNA metabolic process
Child terms with annotated genes: mRNA pseudouridine synthesis (11)
Aspect: biological process
Evidence codes: IBA biological aspect of ancestor; IDA direct assay; IEA electronic annotation; IGI genetic interaction; IMP mutant phenotype; ISO sequence orthology

Genes annotated directly (11):
- A1cf (APOBEC1 complementation factor): acts upstream of or within, IGI with Lep (occurs in 3rd ventricle; has input Apob) PMID:20541607 | involved in, IEA; ISO
- Adar (adenosine deaminase, RNA-specific): involved in, IEA; ISO
- Adarb1 (adenosine deaminase, RNA-specific, B1): involved in, ISO; IEA
- Apobec1 (apolipoprotein B mRNA editing enzyme, catalytic polypeptide 1): acts upstream of or within, IDA PMID:10403781; IMP PMID:8626621; IMP PMID:8692961; IMP PMID:9240444 | involved in, ISO; IEA
- Apobec2 (apolipoprotein B mRNA editing enzyme, catalytic polypeptide 2): acts upstream of or within, IMP PMID:8626621
- Dnajb11 (DnaJ heat shock protein family (Hsp40) member B11): acts upstream of or within, IDA PMID:11584023; ISO
- Hnrnpab (heterogeneous nuclear ribonucleoprotein A/B): involved in, ISO
- Mettl14 (methyltransferase 14, N6-adenosine-methyltransferase subunit): acts upstream of or within, ISO | involved in, IMP PMID:31340148; IBA; IEA; ISO
- Mettl3 (methyltransferase 3, N6-adenosine-methyltransferase complex catalytic subunit): acts upstream of or within, ISO PMID:9409616 | involved in, IDA PMID:24394384; IBA; ISO
- Syncrip (synaptotagmin binding, cytoplasmic RNA interacting protein): involved in, ISO
- Wtap (WT1 associating protein): involved in, IEA

Further genes annotated to more specific terms (11):
- Dkc1 (dyskeratosis congenita 1, dyskerin)
- Pus1 (pseudouridine synthase 1)
- Pus3 (pseudouridine synthase 3)
- Pus7 (pseudouridylate synthase 7)
- Pus7l (pseudouridylate synthase 7-like)
- Pusl1 (pseudouridylate synthase-like 1)
- Rpusd2 (RNA pseudouridylate synthase domain containing 2)
- Rpusd3 (RNA pseudouridylate synthase domain containing 3)
- Rpusd4 (RNA pseudouridylate synthase domain containing 4)
- Trub1 (TruB pseudouridine (psi) synthase family member 1)
- Trub2 (TruB pseudouridine (psi) synthase family member 2)
